Transcription factor: TFEC (transcription factor EC)
Species: Homo sapiens
Database: ChEA3, ARCHS4 co-expression library
Content: the 300 genes whose expression follows the factor's most closely across public RNA-seq samples

Co-expressed genes (300):
CYBB, EMILIN2, CD68, CCR5, CCR1, CCRL2, SLC2A6, SLAMF7, PLEK, CTSS, FPR3, IFI30, PILRA, KMO, SNX10, IGSF6, SLC15A3, PLA2G7, AQP9, LGALS9, CLEC12A, CXCL8, CTSZ, CLEC4E, BCL2A1,
PLEKHO2, AMPD3, TLR4, IL1RN, TNFAIP6, ACOD1, MAN2B1, RSAD2, IRAK3, LHFPL2, LILRB4, SERPINB2, NCF2, LYN, SOD2, PSAP, SIGLEC9, SIGLEC1, HCK, CREG1, SQOR, PSTPIP2, PLAUR, ADORA2A, DRAM1,
LILRB2, SLC7A7, CD274, LAPTM5, MPEG1, CXCL3, IL10RA, TLR2, TLR8, NSMAF, CAPG, IL36G, CTSB, HLA-DRB1, ADA2, NINJ1, SRGN, IRF5, PIK3AP1, LILRB1, RNF19B, SIRPA, ITGB2, IL1B, GRN,
PRELID2P1, TYROBP, MGAT1, SLAMF8, DOCK2, GPR84, CMPK2, BID, ACP5, GM2A, NPL, ADA, CD84, ATP6V1B2, FCGRT, TRAF1, SYK, MSC, SAMD9L, SLC31A2, TNIP3, DDX60L, HK3, AIF1, CD48,
CD53, CTSL, TNFAIP8, CASP1, PTAFR, RP2, FGL2, LYZ, MS4A7, LILRA3, FCER1G, GLIPR1, NRROS, EPSTI1, CLEC5A, CSF1R, PIK3R5, FLVCR2, IRAK2, NCKAP1L, SLC43A2, GNS, ADCY7, ITGAM, STX11,
CMKLR1, PLSCR1, NLRC4, GK, MS4A6A, CMTM6, TNFRSF1B, OSCAR, IFI44, RNF13, IFIH1, LAP3, RAPGEF1, PARVG, BACH1, DMXL2, IFIT3, SERPINB8, STAB1, CHST11, MX2, LIPA, KYNU, CD163, TALDO1,
IDO1, FGR, FERMT3, CLEC7A, CD86, SLC39A8, ZNRF2, ARL8B, IFI35, GBP1, TM4SF19, CCL3L3, TNF, HLA-DRA, TBXAS1, OAS2, MYO9B, HLA-DPA1, HLA-DRB4, FCGR2C, NRIP3, LCP2, OGFRL1, SRC, LCP1,
C5AR1, HLA-DPB1, OAS1, ITGAX, CD300C, LACTB, CLEC4D, ADGRE2, PLEKHO1, TYMP, TNFSF13, LACC1, DHX58, LAIR1, IL6, PTPRE, ISG20, MRC1, HLX, P2RX4, PTPRJ, TM4SF19-DYNLT2B, RAB7B, GPNMB, IL6R,
M6PR, APOBEC3A, NR1H3, ARAP1, RNF144B, RNF130, PARP14, PLCB2, MAFB, HLA-DQB1, SIGLEC14, WDFY4, UNC93B1, CD40, IL27, FCGR2B, GNA15, SOCS3, ICAM1, CPVL, DOCK8, HLA-DMA, CYB561A3, FCN1, SLC43A3,
SLC37A2, TOM1, CD80, BTK, MSR1, DENND5A, TNIP1, ACSL1, ATP8B4, SAMSN1, SERPINB1, HLA-DMB, HLA-DRB3, CCL3L1, ARHGAP31, IRF7, CD14, SPI1, C1QC, TLR1, LY96, CD300E, C3AR1, PSEN1, CYP27A1,
PTPN6, SUCNR1, TDP2, TMEM106A, CD4, TNFAIP2, LILRB5, FUCA1, RPS6KA1, ELF4, CCL3, MFSD1, LGMN, APOL3, CYTH4, PRKCD, ARPC5, CFP, RGL1, CLEC6A, LIPN, KIAA0930, CD83, NBN, MX1,
NMI, HCLS1, FGD2, ANXA5, IL3RA, MYO1G, TIFAB, ATP13A3, ADGRE1, ASAH1, GSAP, PARP12, PCNPP3, NUMB, USP18, TCIRG1, JAK2, FTL, IL4I1, TRGV6, CD180, MMP9, PFKFB3, ADAMDEC1, KCTD12
